# BIOCARTA_SALMONELLA_PATHWAY

Organism: Homo sapiens
Source: MSigDB C2, Enrichment Map gene sets

Genes (5):
- ACTA1 (actin alpha 1, skeletal muscle)
- CDC42 (cell division cycle 42)
- RAC1 (Rac family small GTPase 1)
- WASF1 (WASP family member 1)
- WASL (WASP like actin nucleation promoting factor)
